# ICD10:M257

Organism: Homo sapiens
Source: DISEASES (Jensen lab), knowledge channel; confidence from 1 to 5

Genes annotated directly (2):
- EXT2 (exostosin glycosyltransferase 2): confidence 5, MedlinePlus | confidence 4, UniProtKB-KW
- EXT1 (exostosin glycosyltransferase 1): confidence 5, MedlinePlus | confidence 4, UniProtKB-KW
